traumatic brain injury
Mus musculus, Alliance of Genome Resources disease annotations

A brain disease that is characterized by brain dysfunction caused by an outside force, usually a violent blow to the head.

Identifier: DOID:0081292
Synonyms: Brain Trauma; brain traumas; TBI (Traumatic Brain Injury); Traumatic Brain Injuries; Traumatic Encephalopathies; traumatic encephalopathy
Parent terms: is a Brain Injuries
Evidence codes: IEA electronic annotation

Associated genes (54):
- Drd1 (dopamine receptor D1): marker via orthology, IEA based on Drd1 (Rno)
- App (amyloid beta precursor protein): marker via orthology, IEA based on App (Rno) | implicated via orthology, IEA based on APP (Hsa)
- Cd163 (CD163 antigen): marker via orthology, IEA based on Cd163 (Rno)
- Gria1 (glutamate receptor, ionotropic, AMPA1 (alpha 1)): marker via orthology, IEA based on Gria1 (Rno)
- C3 (complement component 3): implicated via orthology, IEA based on C3 (Rno)
- Th (tyrosine hydroxylase): marker via orthology, IEA based on Th (Rno)
- Tgfb1 (transforming growth factor, beta 1): marker via orthology, IEA based on Tgfb1 (Rno)
- Sox2 (SRY (sex determining region Y)-box 2): marker via orthology, IEA based on Sox2 (Rno)
- Hsp90aa1 (heat shock protein 90, alpha (cytosolic), class A member 1): marker via orthology, IEA based on Hsp90aa1 (Rno)
- Casp9 (caspase 9): marker via orthology, IEA based on Casp9 (Rno)
- Gnal (guanine nucleotide binding protein, alpha stimulating, olfactory type): marker via orthology, IEA based on Gnal (Rno)
- Adam10 (a disintegrin and metallopeptidase domain 10): marker via orthology, IEA based on Adam10 (Rno)
- Lcn2 (lipocalin 2): marker via orthology, IEA based on Lcn2 (Rno)
- Lamp2 (lysosomal-associated membrane protein 2): marker via orthology, IEA based on Lamp2 (Rno)
- Ppp3r2 (protein phosphatase 3, regulatory subunit B, alpha isoform (calcineurin B, type II)): marker via orthology, IEA based on Ppp3r2 (Rno)
- Drd3 (dopamine receptor D3): marker via orthology, IEA based on Drd3 (Rno)
- Wnt3a (WNT family member 3A): marker via orthology, IEA based on Wnt3a (Rno)
- Bid (BH3 interacting domain death agonist): marker via orthology, IEA based on Bid (Rno)
- Mmp2 (matrix metallopeptidase 2): marker via orthology, IEA based on Mmp2 (Rno)
- Pde10a (phosphodiesterase 10A): marker via orthology, IEA based on Pde10a (Rno)
- Pdyn (prodynorphin): marker via orthology, IEA based on Pdyn (Rno)
- Cxcl12 (C-X-C motif chemokine ligand 12): marker via orthology, IEA based on Cxcl12 (Rno)
- Mapt (microtubule-associated protein tau): implicated via orthology, IEA based on Mapt (Rno)
- Nr3c1 (nuclear receptor subfamily 3, group C, member 1): marker via orthology, IEA based on Nr3c1 (Rno)
- Trp53 (transformation related protein 53): implicated via orthology, IEA based on Tp53 (Rno)
- Tnf (tumor necrosis factor): marker via orthology, IEA based on Tnf (Rno)
- Drd4 (dopamine receptor D4): marker via orthology, IEA based on Drd4 (Rno)
- Nox1 (NADPH oxidase 1): marker via orthology, IEA based on Nox1 (Rno)
- Ptgs2 (prostaglandin-endoperoxide synthase 2): marker via orthology, IEA based on Ptgs2 (Rno)
- Ptger2 (prostaglandin E receptor 2 (subtype EP2)): implicated via orthology, IEA based on Ptger2 (Rno)
- Il6 (interleukin 6): implicated via orthology, IEA based on Il6 (Rno)
- Ccng1 (cyclin G1): marker via orthology, IEA based on Ccng1 (Rno)
- Bdnf (brain derived neurotrophic factor): marker via orthology, IEA based on Bdnf (Rno)
- Pycard (PYD and CARD domain containing): implicated via orthology, IEA based on Pycard (Rno)
- Il1b (interleukin 1 beta): marker via orthology, IEA based on Il1b (Rno)
- Cit (citron): marker via orthology, IEA based on Cit (Rno)
- Capn2 (calpain 2): marker via orthology, IEA based on Capn2 (Rno)
- Capn1 (calpain 1): marker via orthology, IEA based on Capn1 (Rno)
- Ptgs1 (prostaglandin-endoperoxide synthase 1): marker via orthology, IEA based on Ptgs1 (Rno)
- Casp3 (caspase 3): marker via orthology, IEA based on Casp3 (Rno)
- Ahr (aryl-hydrocarbon receptor): marker via orthology, IEA based on Ahr (Rno)
- Casp8 (caspase 8): marker via orthology, IEA based on Casp8 (Rno)
- Ngf (nerve growth factor): implicated via orthology, IEA based on Ngf (Rno)
- Bad (BCL2-associated agonist of cell death): marker via orthology, IEA based on Bad (Rno)
- Mettl14 (methyltransferase 14, N6-adenosine-methyltransferase subunit): marker via orthology, IEA based on Mettl14 (Rno)
- Ctnnb1 (catenin beta 1): marker via orthology, IEA based on Ctnnb1 (Rno)
- Tph2 (tryptophan hydroxylase 2): marker via orthology, IEA based on Tph2 (Rno)
- Cyp2d22 (cytochrome P450, family 2, subfamily d, polypeptide 22): marker via orthology, IEA based on Cyp2d4 (Rno)
- Fubp1 (far upstream element (FUSE) binding protein 1): marker via orthology, IEA based on Fubp1 (Rno)
- Fto (FTO alpha-ketoglutarate dependent dioxygenase): marker via orthology, IEA based on Fto (Rno)
- Ppp3r1 (protein phosphatase 3, regulatory subunit B, alpha isoform (calcineurin B, type I)): marker via orthology, IEA based on Ppp3r1 (Rno)
- Nfe2l2 (nuclear factor, erythroid derived 2, like 2): marker via orthology, IEA based on Nfe2l2 (Rno)
- Drd2 (dopamine receptor D2): marker via orthology, IEA based on Drd2 (Rno)
- Ntrk2 (neurotrophic tyrosine kinase, receptor, type 2): marker via orthology, IEA based on Ntrk2 (Rno)
